Organism: Homo sapiens
Source: Enrichr library BioPlex 2017
Set type: proteins that physically interact with the named protein or belong to its complex
Resource: http://bioplex.hms.harvard.edu/

Genes (13):
MRPL10 MRPL12 MRPL28 MRPL35 MRPL39 MRPL4 MRPL41 MRPL42 MRPL47 MRPL50 MRPS30 RPS8 SNRNP70

Set: MRPL15
